Ion trans
Homo sapiens, Enrichr library Pfam InterPro Domains

Set type: genes whose proteins contain a domain or belong to a family
Resource: ftp://ftp.ebi.ac.uk/pub/databases/interpro/

Genes (106):
- KCNA10 (potassium voltage-gated channel subfamily A member 10)
- HVCN1 (hydrogen voltage gated channel 1)
- HCN4 (hyperpolarization activated cyclic nucleotide gated potassium channel 4)
- KCNQ1 (potassium voltage-gated channel subfamily Q member 1)
- KCNH6 (potassium voltage-gated channel subfamily H member 6)
- TPCN1 (two pore segment channel 1)
- KCNG4 (potassium voltage-gated channel modifier subfamily G member 4)
- RYR3 (ryanodine receptor 3)
- KCNH3 (potassium voltage-gated channel subfamily H member 3)
- CACNA1B (calcium voltage-gated channel subunit alpha1 B)
- IPR005821
- CATSPER4 (cation channel sperm associated 4)
- KCNG3 (potassium voltage-gated channel modifier subfamily G member 3)
- SCN11A (sodium voltage-gated channel alpha subunit 11)
- TRPV4 (transient receptor potential cation channel subfamily V member 4)
- TMEM266 (transmembrane protein 266)
- TRPC4 (transient receptor potential cation channel subfamily C member 4)
- KCNS2 (potassium voltage-gated channel modifier subfamily S member 2)
- SCN7A (sodium voltage-gated channel alpha subunit 7)
- KCNA3 (potassium voltage-gated channel subfamily A member 3)
- CACNA1C (calcium voltage-gated channel subunit alpha1 C)
- KCNG1 (potassium voltage-gated channel modifier subfamily G member 1)
- KCNV2 (potassium voltage-gated channel modifier subfamily V member 2)
- TRPM4 (transient receptor potential cation channel subfamily M member 4)
- TRPM1 (transient receptor potential cation channel subfamily M member 1)
- CNGA3 (cyclic nucleotide gated channel subunit alpha 3)
- TRPC7 (transient receptor potential cation channel subfamily C member 7)
- KCNQ5 (potassium voltage-gated channel subfamily Q member 5)
- SLC9C1 (solute carrier family 9 member C1)
- TRPV1 (transient receptor potential cation channel subfamily V member 1)
- KCNA7 (potassium voltage-gated channel subfamily A member 7)
- ITPR1 (inositol 1,4,5-trisphosphate receptor type 1)
- KCND3 (potassium voltage-gated channel subfamily D member 3)
- KCNH8 (potassium voltage-gated channel subfamily H member 8)
- SCN9A (sodium voltage-gated channel alpha subunit 9)
- TRPC5 (transient receptor potential cation channel subfamily C member 5)
- KCNQ4 (potassium voltage-gated channel subfamily Q member 4)
- CATSPER1 (cation channel sperm associated 1)
- KCNH1 (potassium voltage-gated channel subfamily H member 1)
- KCNV1 (potassium voltage-gated channel modifier subfamily V member 1)
- KCNC2 (potassium voltage-gated channel subfamily C member 2)
- SCN8A (sodium voltage-gated channel alpha subunit 8)
- SCN2A (sodium voltage-gated channel alpha subunit 2)
- SCN3A (sodium voltage-gated channel alpha subunit 3)
- KCNB1 (potassium voltage-gated channel subfamily B member 1)
- CATSPER3 (cation channel sperm associated 3)
- MCOLN1 (mucolipin TRP cation channel 1)
- TRPC1 (transient receptor potential cation channel subfamily C member 1)
- CACNA1A (calcium voltage-gated channel subunit alpha1 A)
- ITPR2 (inositol 1,4,5-trisphosphate receptor type 2)
- KCNQ3 (potassium voltage-gated channel subfamily Q member 3)
- KCNS3 (potassium voltage-gated channel modifier subfamily S member 3)
- CNGA1 (cyclic nucleotide gated channel subunit alpha 1)
- KCNH5 (potassium voltage-gated channel subfamily H member 5)
- MCOLN3 (mucolipin TRP cation channel 3)
- SCN4A (sodium voltage-gated channel alpha subunit 4)
- TRPV3 (transient receptor potential cation channel subfamily V member 3)
- RYR1 (ryanodine receptor 1)
- KCNC1 (potassium voltage-gated channel subfamily C member 1)
- KCNG2 (potassium voltage-gated channel modifier subfamily G member 2)
- MCOLN2 (mucolipin TRP cation channel 2)
- KCNH4 (potassium voltage-gated channel subfamily H member 4)
- KCNS1 (potassium voltage-gated channel modifier subfamily S member 1)
- TRPM2 (transient receptor potential cation channel subfamily M member 2)
- KCNA6 (potassium voltage-gated channel subfamily A member 6)
- CACNA1H (calcium voltage-gated channel subunit alpha1 H)
- TPCN2 (two pore segment channel 2)
- HCN3 (hyperpolarization activated cyclic nucleotide gated potassium channel 3)
- SCN1A (sodium voltage-gated channel alpha subunit 1)
- TRPC6 (transient receptor potential cation channel subfamily C member 6)
- KCND1 (potassium voltage-gated channel subfamily D member 1)
- SLC9C2 (solute carrier family 9 member C2 (putative))
- TRPC3 (transient receptor potential cation channel subfamily C member 3)
- CACNA1E (calcium voltage-gated channel subunit alpha1 E)
- TRPV2 (transient receptor potential cation channel subfamily V member 2)
- TRPV5 (transient receptor potential cation channel subfamily V member 5)
- KCNC4 (potassium voltage-gated channel subfamily C member 4)
- KCNH7 (potassium voltage-gated channel subfamily H member 7)
- KCNQ2 (potassium voltage-gated channel subfamily Q member 2)
- KCND2 (potassium voltage-gated channel subfamily D member 2)
- KCNB2 (potassium voltage-gated channel subfamily B member 2)
- CACNA1D (calcium voltage-gated channel subunit alpha1 D)
- KCNMA1 (potassium calcium-activated channel subfamily M alpha 1)
- KCNC3 (potassium voltage-gated channel subfamily C member 3)
- ITPR3 (inositol 1,4,5-trisphosphate receptor type 3)
- TRPM7 (transient receptor potential cation channel subfamily M member 7)
- KCNU1 (potassium calcium-activated channel subfamily U member 1)
- TRPM8 (transient receptor potential cation channel subfamily M member 8)
- SCN5A (sodium voltage-gated channel alpha subunit 5)
- CACNA1S (calcium voltage-gated channel subunit alpha1 S)
- KCNA5 (potassium voltage-gated channel subfamily A member 5)
- CATSPER2 (cation channel sperm associated 2)
- CNGB3 (cyclic nucleotide gated channel subunit beta 3)
- CNGA2 (cyclic nucleotide gated channel subunit alpha 2)
- KCNH2 (potassium voltage-gated channel subfamily H member 2)
- KCNA2 (potassium voltage-gated channel subfamily A member 2)
- KCNA4 (potassium voltage-gated channel subfamily A member 4)
- SCN10A (sodium voltage-gated channel alpha subunit 10)
- TRPM5 (transient receptor potential cation channel subfamily M member 5)
- TRPV6 (transient receptor potential cation channel subfamily V member 6)
- CACNA1G (calcium voltage-gated channel subunit alpha1 G)
- NALCN (sodium leak channel, non-selective)
- TRPM6 (transient receptor potential cation channel subfamily M member 6)
- KCNF1 (potassium voltage-gated channel modifier subfamily F member 1)
- CACNA1I (calcium voltage-gated channel subunit alpha1 I)
- HCN2 (hyperpolarization activated cyclic nucleotide gated potassium and sodium channel 2)
